Gene list: HP_DYSGYRIA
Species: Homo sapiens
Database: MSigDB 2026.2.Hs, Human Phenotype Ontology
Description: Dysgyria. An abnormal gyral pattern characterized by abnormalities of sulcal depth or orientation. [http://www.wikidata.org/entity/Q90573458, PMID:26130693, PMID:26564436, PMID:32895508]
Exact source: HP:0032398

Members (9):
- ACTA2 (actin alpha 2, smooth muscle)
- LAMB1 (laminin subunit beta 1)
- MED11 (mediator complex subunit 11)
- PAFAH1B1 (platelet activating factor acetylhydrolase 1b regulatory subunit 1)
- SPOUT1 (SPOUT domain containing methyltransferase 1)
- TMTC3 (transmembrane O-mannosyltransferase targeting cadherins 3)
- TUBA1A (tubulin alpha 1a)
- TUBB2B (tubulin beta 2B class IIb)
- TUBB3 (tubulin beta 3 class III)
